# quadratus lumborum

Organism: Mus musculus
Source: Alliance of Genome Resources curated wild-type expression
Aspect: anatomical structure

Genes expressed here (3):
- Chrng (cholinergic receptor, nicotinic, gamma polypeptide): (TS23, RNA in situ) PMID:21267068
- Pygm (muscle glycogen phosphorylase): (TS23, RNA in situ) PMID:21267068
- Tmem14c (transmembrane protein 14C): (TS23, RNA in situ) PMID:21267068

Identifier: EMAPA:18524
Parent terms: is a axial muscle
